disulfiram CTD 00005860
Homo sapiens, Enrichr library DSigDB

Set type: genes related to a drug: targets, kinase assay hits, perturbation signatures and literature links
Resource: http://tanlab.ucdenver.edu/DSigDB/DSigDBv1.0/

Genes (116):
ABCB1 ABCB11 ABCC1 ABCC4 ABHD5 ADRB2 AGTR1 AHR AKR1B1 AKR1B10 AKR1C1 AKR1C3 ALDH1A1 ALDH1A2 ALDH2 ALDH3A1 APLNR APP AR ATAD5 ATF1 ATF2 BAX CASP3 CASP7
CAT CBFB CBR3 CBX1 CCNA2 CCR6 CDKN1B CFTR CHRM1 CREB1 CXCR6 CYP19A1 CYP1A2 CYP2C19 CYP2C9 CYP2E1 CYP3A4 DBH EHMT2 FECH FTL G6PD GCLC GCLM GFER
GLS GMNN GPX3 GSR HBG2 HMOX1 HPGD HSD11B2 HSD17B10 HSP90AA1 HSPA1B HSPB1 IL1B KDM4A MAFF MAFG MAFK MCM2 MCM5 ME1 MGST1 MMP2 MMP9 MPHOSPH8 MT1B
MT1F MT1G MT1X MT2A MTOR NFE2L2 NFKB1 NLRP1 NOD1 NQO1 NR1I2 NR2E3 PARP1 PGD PHOSPHO1 PLIN1 PLIN5 PLK1 PPARD PPARG PRMT1 PTEN PTGER2 PTGR1 RGS4
RUNX1 SMARCA2 SOD1 SOD2 SOD3 SPSB1 SRXN1 STK33 TAAR1 TDP1 THPO TXN2 TXNRD1 TXNRD2 UGT1A6 VDR
